sideroblastic anemia with B-cell immunodeficiency, periodic fevers, and developmental delay
Homo sapiens, Alliance of Genome Resources disease annotations

A sideroblastic anemia characterized by onset of severe sideroblastic anemia in the neonatal period or infancy, has material basis in autosomal recessive inheritance of homozygous or compound heterozygous mutation in the TRNT1 gene on chromosome 3p26.

Identifier: DOID:0080209
Synonyms: SIFD
Parent terms: is a autosomal recessive disease; is a primary immunodeficiency disease; is a sideroblastic anemia; is a Fever; is a Developmental Disabilities
Evidence codes: IAGP association of genotype and phenotype; IEA electronic annotation

Associated genes (1):
- TRNT1 (tRNA nucleotidyl transferase 1): implicated via orthology, IEA based on CCA1 (Sce), trnt1 (Dre) | implicated, IAGP
